Curated Gene Ontology annotations of one organism
Evidence codes: ISS sequence or structural similarity

mitochondrial inner membrane (cellular component, GO:0005743)
- MT-CYB (Cytochrome b): located in, ISS

Organism: Akodon iniscatus
